Organism: Homo sapiens
Source: miEAA, MNDR precursor

microRNAs (526):
hsa-mir-1302-7, hsa-mir-491, hsa-mir-150, hsa-mir-9-1, hsa-mir-433, hsa-mir-130b, hsa-mir-20b, hsa-mir-129-1, hsa-mir-302e, hsa-mir-659, hsa-mir-1179, hsa-mir-297, hsa-mir-181d, hsa-mir-370, hsa-mir-16-1, hsa-mir-30c-2, hsa-mir-95, hsa-mir-602, hsa-mir-371a, hsa-mir-324, hsa-mir-217, hsa-mir-296, hsa-mir-323a, hsa-mir-338, hsa-mir-629,
hsa-mir-130a, hsa-mir-572, hsa-mir-135a-1, hsa-mir-608, hsa-mir-146b, hsa-mir-411, hsa-mir-601, hsa-mir-421, hsa-mir-1233-2, hsa-mir-127, hsa-mir-4257, hsa-mir-375, hsa-mir-210, hsa-mir-450b, hsa-mir-501, hsa-mir-33b, hsa-mir-146a, hsa-mir-575, hsa-mir-655, hsa-mir-136, hsa-mir-525, hsa-mir-518a-2, hsa-mir-193b, hsa-mir-299, hsa-mir-591,
hsa-mir-195, hsa-mir-522, hsa-mir-409, hsa-mir-1302-4, hsa-mir-2355, hsa-mir-2110, hsa-mir-154, hsa-mir-711, hsa-mir-1229, hsa-mir-145, hsa-mir-516a-1, hsa-mir-379, hsa-let-7a-3, hsa-mir-1322, hsa-mir-381, hsa-mir-378d-1, hsa-mir-483, hsa-mir-657, hsa-mir-570, hsa-mir-92b, hsa-mir-550a-2, hsa-mir-34c, hsa-mir-509-2, hsa-mir-1181, hsa-mir-216b,
hsa-mir-660, hsa-mir-593, hsa-mir-1266, hsa-mir-526a-1, hsa-mir-373, hsa-mir-135b, hsa-mir-182, hsa-mir-320b-1, hsa-mir-126, hsa-let-7b, hsa-mir-211, hsa-mir-18a, hsa-mir-515-1, hsa-mir-941-1, hsa-mir-1293, hsa-mir-488, hsa-mir-19b-1, hsa-mir-125a, hsa-mir-1249, hsa-mir-454, hsa-mir-105-2, hsa-mir-223, hsa-mir-1296, hsa-mir-138-2, hsa-mir-647,
hsa-mir-326, hsa-mir-942, hsa-mir-503, hsa-mir-300, hsa-mir-320c-1, hsa-mir-29a, hsa-let-7d, hsa-mir-30d, hsa-let-7i, hsa-mir-630, hsa-mir-302a, hsa-mir-1245a, hsa-mir-633, hsa-mir-487b, hsa-mir-218-2, hsa-mir-508, hsa-mir-20a, hsa-mir-519a-1, hsa-mir-31, hsa-mir-512-2, hsa-mir-624, hsa-mir-151a, hsa-mir-218-1, hsa-mir-200b, hsa-mir-205,
hsa-mir-323b, hsa-mir-320d-2, hsa-mir-1224, hsa-mir-124-3, hsa-mir-1286, hsa-mir-30b, hsa-mir-320a, hsa-mir-583, hsa-mir-134, hsa-mir-509-3, hsa-mir-27b, hsa-mir-1305, hsa-mir-204, hsa-let-7f-1, hsa-mir-527, hsa-mir-144, hsa-mir-625, hsa-mir-378b, hsa-mir-646, hsa-mir-922, hsa-mir-519c, hsa-mir-518e, hsa-mir-99b, hsa-mir-550b-1, hsa-let-7e,
hsa-mir-3179-3, hsa-mir-24-2, hsa-mir-590, hsa-mir-22, hsa-mir-516a-2, hsa-mir-3196, hsa-mir-551a, hsa-mir-708, hsa-mir-1-1, hsa-mir-1202, hsa-mir-524, hsa-mir-30e, hsa-mir-449c, hsa-mir-518b, hsa-mir-369, hsa-mir-526b, hsa-mir-365b, hsa-mir-519b, hsa-mir-329-2, hsa-mir-517c, hsa-mir-514a-3, hsa-mir-140, hsa-mir-129-2, hsa-mir-648, hsa-mir-194-2,
hsa-mir-374b, hsa-mir-16-2, hsa-mir-1469, hsa-mir-532, hsa-mir-376a-1, hsa-mir-374a, hsa-mir-199b, hsa-mir-141, hsa-mir-449b, hsa-mir-640, hsa-mir-33a, hsa-mir-3151, hsa-mir-564, hsa-mir-345, hsa-mir-521-2, hsa-mir-7-1, hsa-mir-199a-1, hsa-mir-513a-2, hsa-mir-561, hsa-mir-518c, hsa-mir-21, hsa-mir-143, hsa-mir-1275, hsa-mir-567, hsa-mir-362,
hsa-mir-34a, hsa-mir-661, hsa-mir-133a-1, hsa-mir-422a, hsa-mir-506, hsa-mir-615, hsa-mir-675, hsa-mir-96, hsa-mir-514a-2, hsa-mir-320c-2, hsa-mir-139, hsa-mir-320b-2, hsa-mir-1258, hsa-mir-758, hsa-mir-147a, hsa-mir-23a, hsa-mir-3130-1, hsa-mir-148b, hsa-mir-196b, hsa-mir-23b, hsa-mir-378g, hsa-mir-342, hsa-mir-7-3, hsa-mir-221, hsa-mir-1183,
hsa-mir-1909, hsa-mir-499b, hsa-mir-1246, hsa-mir-544b, hsa-mir-133a-2, hsa-mir-497, hsa-mir-637, hsa-mir-517a, hsa-mir-199a-2, hsa-mir-489, hsa-mir-198, hsa-mir-514a-1, hsa-mir-498, hsa-mir-492, hsa-mir-34b, hsa-mir-500b, hsa-mir-603, hsa-mir-302f, hsa-mir-521-1, hsa-mir-410, hsa-mir-124-1, hsa-mir-766, hsa-mir-1301, hsa-mir-596, hsa-mir-520b,
hsa-mir-1228, hsa-mir-181a-1, hsa-mir-548a-3, hsa-mir-519d, hsa-mir-1285-2, hsa-mir-222, hsa-mir-92a-2, hsa-mir-1260a, hsa-mir-335, hsa-mir-941-3, hsa-mir-1303, hsa-mir-429, hsa-mir-346, hsa-mir-378c, hsa-mir-873, hsa-mir-642a, hsa-mir-455, hsa-mir-449a, hsa-let-7a-2, hsa-mir-18b, hsa-mir-376b, hsa-mir-329-1, hsa-mir-196a-1, hsa-mir-652, hsa-mir-3940,
hsa-mir-1302-5, hsa-mir-614, hsa-mir-504, hsa-mir-485, hsa-mir-569, hsa-mir-208a, hsa-mir-133b, hsa-mir-377, hsa-mir-4306, hsa-mir-328, hsa-mir-1271, hsa-mir-30c-1, hsa-mir-214, hsa-mir-520f, hsa-mir-548c, hsa-mir-621, hsa-mir-107, hsa-mir-520c, hsa-mir-550a-3, hsa-let-7c, hsa-mir-106b, hsa-mir-941-4, hsa-mir-320e, hsa-mir-605, hsa-mir-187,
hsa-mir-431, hsa-mir-125b-2, hsa-mir-132, hsa-mir-337, hsa-mir-516b-2, hsa-mir-1471, hsa-mir-520h, hsa-mir-548a-2, hsa-mir-26a-2, hsa-mir-885, hsa-mir-196a-2, hsa-mir-1231, hsa-mir-101-1, hsa-mir-302d, hsa-mir-122, hsa-mir-3148, hsa-mir-185, hsa-mir-186, hsa-mir-92a-1, hsa-mir-200a, hsa-mir-515-2, hsa-mir-106a, hsa-let-7f-2, hsa-mir-510, hsa-mir-767,
hsa-mir-1227, hsa-mir-495, hsa-mir-584, hsa-mir-557, hsa-mir-450a-1, hsa-mir-507, hsa-let-7a-1, hsa-mir-1234, hsa-mir-3179-1, hsa-mir-1302-1, hsa-mir-550b-2, hsa-mir-519e, hsa-mir-24-1, hsa-mir-208b, hsa-mir-105-1, hsa-mir-7-2, hsa-mir-1256, hsa-mir-526a-2, hsa-mir-539, hsa-mir-376a-2, hsa-mir-500a, hsa-mir-3186, hsa-mir-598, hsa-mir-9-3, hsa-mir-513a-1,
hsa-mir-15b, hsa-mir-384, hsa-mir-663a, hsa-mir-378d-2, hsa-mir-1302-3, hsa-mir-378h, hsa-mir-513b, hsa-mir-668, hsa-mir-502, hsa-mir-520g, hsa-mir-632, hsa-mir-424, hsa-mir-592, hsa-mir-378f, hsa-mir-128-2, hsa-mir-29c, hsa-mir-744, hsa-mir-339, hsa-mir-15a, hsa-mir-1285-1, hsa-mir-149, hsa-mir-512-1, hsa-mir-519a-2, hsa-mir-548a-1, hsa-mir-30a,
hsa-mir-32, hsa-mir-451b, hsa-mir-10b, hsa-mir-103b-1, hsa-mir-423, hsa-mir-367, hsa-mir-1290, hsa-mir-874, hsa-mir-148a, hsa-mir-10a, hsa-mir-658, hsa-mir-378e, hsa-mir-663b, hsa-mir-490, hsa-mir-518a-1, hsa-mir-212, hsa-mir-513c, hsa-mir-301a, hsa-mir-142, hsa-mir-181b-2, hsa-mir-1299, hsa-mir-944, hsa-mir-125b-1, hsa-mir-1302-2, hsa-mir-938,
hsa-mir-1207, hsa-mir-612, hsa-mir-548b, hsa-mir-325, hsa-mir-19a, hsa-mir-29b-2, hsa-mir-505, hsa-mir-642b, hsa-mir-595, hsa-mir-372, hsa-mir-1-2, hsa-mir-153-2, hsa-mir-487a, hsa-mir-194-1, hsa-mir-19b-2, hsa-mir-181c, hsa-mir-484, hsa-mir-27a, hsa-mir-100, hsa-mir-26b, hsa-mir-636, hsa-mir-29b-1, hsa-mir-135a-2, hsa-mir-138-1, hsa-mir-432,
hsa-mir-101-2, hsa-mir-302b, hsa-mir-2861, hsa-mir-494, hsa-mir-98, hsa-mir-548d-2, hsa-mir-302c, hsa-let-7g, hsa-mir-155, hsa-mir-197, hsa-mir-617, hsa-mir-671, hsa-mir-933, hsa-mir-25, hsa-mir-365a, hsa-mir-103b-2, hsa-mir-202, hsa-mir-378a, hsa-mir-493, hsa-mir-9-2, hsa-mir-17, hsa-mir-376c, hsa-mir-99a, hsa-mir-103a-2, hsa-mir-1302-6,
hsa-mir-450a-2, hsa-mir-574, hsa-mir-181a-2, hsa-mir-520e, hsa-mir-28, hsa-mir-1323, hsa-mir-200c, hsa-mir-26a-1, hsa-mir-516b-1, hsa-mir-3179-2, hsa-mir-151b, hsa-mir-548d-1, hsa-mir-1302-8, hsa-mir-3163, hsa-mir-765, hsa-mir-520a, hsa-mir-1233-1, hsa-mir-363, hsa-mir-499a, hsa-mir-542, hsa-mir-193a, hsa-mir-382, hsa-mir-599, hsa-mir-224, hsa-mir-181b-1,
hsa-mir-616, hsa-mir-448, hsa-mir-331, hsa-mir-190a, hsa-mir-1245b, hsa-mir-1827, hsa-mir-215, hsa-mir-361, hsa-mir-577, hsa-mir-550a-1, hsa-mir-622, hsa-mir-571, hsa-mir-544a, hsa-mir-188, hsa-mir-93, hsa-mir-425, hsa-mir-650, hsa-mir-523, hsa-mir-124-2, hsa-mir-320d-1, hsa-mir-3130-2, hsa-mir-216a, hsa-mir-190b, hsa-mir-153-1, hsa-mir-383,
hsa-mir-452, hsa-mir-718, hsa-mir-340, hsa-mir-451a, hsa-mir-518f, hsa-mir-610, hsa-mir-298, hsa-mir-638, hsa-mir-520d, hsa-mir-1915, hsa-mir-191, hsa-mir-152, hsa-mir-1297, hsa-mir-552, hsa-mir-147b, hsa-mir-128-1, hsa-mir-1273c, hsa-mir-509-1, hsa-mir-628, hsa-mir-183, hsa-mir-760, hsa-mir-192, hsa-mir-330, hsa-mir-301b, hsa-mir-103a-1,
hsa-mir-378i

microRNA set: Hailey-hailey disease
